Gene signatures from one study (part 1 of 2)
Organism: Homo sapiens
Source: MSigDB 2026.2.Hs, chemical and genetic perturbations

1391 genes: CTAG2, PRPF40A, RPS24, FOXM1, ANXA13, ZNF134, TFEC, ORC5, RPL30, AFF2, CD53, HLA-DPA1, NEK9, NPAT, CMKLR2, NHP2, FABP5, CCNE1, NUFIP1, GTF2H3, PPP1R2, AP3S1, SNRNP27, CRCP, PRKCD, SEMA3D, PIBF1, RGS6, CNGA3, SLC7A1, EIF4H, NEK7, MAP4K1, TRAF3IP3, EIF3H, WASHC5, FAM216A, STRN, MSH6, LAMB4, MCM2, UBXN7, NSUN6, JARID2, MAN1A2, RASSF2, PRPF4, KCNA6, NRP2, DDX46, DHX16, NUDT1, PRRC2C, SAFB, KCNH1, AFDN-DT, OIP5, SNRPB, ANP32E, RABEP1, INTS1, RPL22, ITK, APC, CASP10, NUP153, GNA13, TPP2, SSBP2, SMAD2, EIF1AY, MTF2, TFDP1, NCOA6, ETV6, GTF2H4, MYH3, CD72, PDS5A, MKI67, MC2R, ARPC1B, ZNF160, PITPNB, HDAC1, GRB2, FCER2, RASGRP2, KRT2, ESR2, NCBP2, BCL7A, SP110, ANAPC10, SRSF3, H3P37, CD1C, DNTTIP2, LDHB, NECTIN1, CBFA2T2, KATNA1, CDK11B, NBR2, MYBPC2, DEK, CCT4, GIP, POP5, STK10, RSC1A1, STK4, AKAP17A, ARHGEF6, SUPV3L1, SP140, SNRPF, HNRNPA1, RPS19, DSCR4, LAIR2, EEF1B2, TBCA, PKN1, IRAG2, IRF5, CCL3, AP3B1, ZNF141, PPIG, GATAD1, WDR43, DDX10, PRP4K, SCYL3, CHERP, NFKB1, NUCLEOLIN, SF1, RPL5, LPAR4, GNL2, ALPK3, PHTF2, FCHSD2, SCFD1, POU6F1, CRLF3, CSF2RB, CCL11, ACTR3, ATM, C1QBP, LSS, CBFB, MDFI, SMC2, GALNT2, DMAC2L, THAP12, IRF4, HMGN1, CNOT3, PCF11, TTTY1, KHNYN, RRS1, TCL1A, RAC2, STK17B, ERCC5, IFNW1, RPS12, GTF2F2, TEC, MLANA, KCNB1, TXK, CNOT9, SREK1IP1, LILRB4, H1-4, SLC16A6, ERICH1, SF3B4, RAP1B, PTTG2, USP34, ESPL1, GPD2, MCM4, EIF3M, FRG1, TNK1, CD96, ATP11B, RSL1D1, CD47, RPS27, PHF3, VHL, CTCF, GPN1, INPP5E, ABCF2, CUL4A, PCDHB17P, S100A2, INTS10, IFI44, SNX4, ERCC3, H2AC17, PLCB4, UBE2J1, P2RY10, TBCC, ZZZ3, CDC14A, STXBP3, RPS4X, MDM2, UBA3, FGF18, RAF1, CTSS, ZBTB33, CEP135, PPIA, PSME2, SNAP23, MCC, GPR3, GUSBP3, STMN1, ACOT11, UPF2, LPGAT1, CUX1, CBX3, ZCCHC14, XPC, THOC2, SIX6, AMMECR1, FCGR2A, GABPB1, CENPC, ACKR2, DNAJC13, LDHA, GPR171, SRSF8, CAST, ITGBL1, DYRK2, TAF5, RRM1, NFYB, KDM3A, TTC39A, IFNG, HMGN3, PLCG1, PKM, TNFRSF10D, TGOLN2, ILF3, ZNF862, E2F5, LAPTM5, MED1, NMB, IFIT3, IL15, DDX28, RAD51AP1, DDX5, DDX52, USP10, IL5RA, BBS9, DOCK10, FUBP1, TP53I11, ZNF43, H2AZ1, EEF1A1, GPX7, CHUK, BTK, NAP1L1, ATIC, RANBP1, LILRA1, TKT, RRP8, PDE6D, PSMC3IP, ABO, IFNAR2, PDX1, FLT3, HPS1, CNTRL, TXNL4A, SPI1, MC5R, CYP1A1, EXOSC8, SNRPA1, SNW1, NFATC1, NCK1, GPR18, NRAS, PDK1, RAP1A, HTR2A, FANCI, CREG1, SRSF2, TP53, N4BP2L1, RBMS2, BUB3, NPRL2, HOXC11, XPNPEP1, SKAP1-AS2, SLBP, PNMT, GATA6, NOLC1, POLG, CLDN9, CD247, PSMD3, DDX39A, CYP2C18, ATP5PB, VAMP1, SNRPE, SYNCRIP, PSMA5, PLK4, DNAJC2, UCP2, POU4F1, NME7, TCF3, AIM2, ERCC2, DEPDC5, SLC25A14, HMGN4, VPS4B, FBL, CSF3, TANK, TTF2, UBR2, ZNF24, RPL7, IL4, NBR1, PLCG2, RPS6KB1, URB2, KHDRBS2, CIRSR, MYH15, GRIA1, NSA2, NAT1, HIRA, IDS, HCP5, MSH2, ITPKC, LY86, MARCHF7, OXA1L, TCOF1, RNASEH1, GRP, ANP32B, DUSP11, RASA3, PRPSAP2, FLI1, CLK2, PTMA, PTPN1, LRRFIP1, ALOX12, SAC3D1, PLAGL2, AURKA, MYBL2, BTAF1, CD48, PDS5B, KCTD20, SMC3, RNASEH2B, TOP2A, BET1, RIOK3, RPS7, ADAM22, PARN, FCGR2B, MACROH2A1, BNIP2, STX16, POLR3D, ZNF117, HNRNPM, PPP3CC, TMEM131L, RNF139, IFFO1, ROBO1, HNRNPK, ADSL, POU1F1, PRPS1, DDX18, NKRF, SLC14A2, C6orf62, HDAC6, POLR3F, USP19, MBD4, COL21A1, CXCR4, PCDHA12, P2RX7, CD1D, GINS1, YME1L1, PEX13, GRK2, CDY1, MAX, ZC3H4, CEACAM4, GCH1, EIF3E, ADAM10, TARBP1, FSCN2, ZNF267, CD79A, ZKSCAN4, OR2F1, ANKRD26, PKD2, PAK2, NUP210, CCNF, ACTR2, BRCA1, PTPN2, MRPS31, CRHR1, TSNAX, EIF5AL1, PTPN6, TNKS, AJAP1, NEMP1, CEP57, RGS13, ITFG2, PAX3, RB1CC1, PPWD1, IL24, MED20, QTGAL, MOB1A, PHOX2B, ZNF266, PSMB8, HNRNPH2, RASSF8, B2M, SLC24A1, EP400, RAD51C, EIF4A3, CBFA2T3, ZNF318, PABPN1, DKC1, SLC7A6, KCNA5, PLXDC1, TIAL1, CCKBR, SUMO1, CREBZF, B3GAT2, UBN1, SEC23IP, RHOH, PPM1D, ADCY7, RBBP7, PPP2R1B, EOLA2, RIMS1, MAPT, YIPF4, COX7B, PMS2P3, INSIG2, ING3, NCAPD2, OLFML2B, ME2, ARHGAP11A, TRA2A, KYNU, BPTF, TBX5, PAX2, MCM6, TMX1, ZNF273, PNO1, RPL36A, LPXN, NCBP1, BORCS8-MEF2B, EYA4, JAK2, CDC20, RPL6, EN2, SHH, CORO1A, CD40, ODC1, ARHGDIB, APEX1, EIF4B, SIT1, ARHGEF18, ARFGEF2, ZNHIT3, NUTF2, PIK3CG, ADAM17, DLST, TAF5L, GYPE, EP300, GRAMD4, LSM1, SRRM1, ATP5F1A, IMMT, SLC19A1, CCNT2, SETD1A, LPAR2, OPRL1, ARPC3, PAICS, NPAS1, RECQL, ITGAD, CTNNBIP1-AS1, PRDM2, SLC16A5, RPS20, PIGC, OAS2, NCF4, MYBPH, TNFAIP8, SMNDC1, TMEM123, TMEM243, COMP, LINC00588, CSF2RA, AVPR1B, SF3B1, CHRND, SRSF10, WTAP, PAXIP1, LINC00667, RREB1, ZNF101, STAT1, PRPF18, CD52, ETS1, CIITA, HNF1B, CASP8, TAF1, LYPLA1, RASSF1, NFIA, GLRA3, KRT31, ZBTB6, LARP4B, PGK1, REL, PCNA, RPL36AL, XPO1, EXOSC2, RASGRP1, SGPL1, PSME1, EMG1, KLHL18, LTA, MRPS14, RPL31, COL10A1, FNBP4, NPM1, FMO4, NCKAP1L, CFLAR, HEXA, POLE3, SNORA11F, TCF20, CCNG2, ECD, CORT, TAF4B, H4C13, KIF25-AS1, HAT1, EPB41, ZBTB35, ITPK1, ARPC2, THRA, DR1, MMP20, GNAT1, MFN1, HSPA4, BAZ1B, GNAQ, MPHOSPH9, BCL2L11, ICOS, TCERG1, BRD1, MX2, DGUOK, FGF6, RCOR1, ABCC1, AOC2, KIFC1, ZWINT, MAK16, ADRA1D, CLINT1, CRYAA, RWDD3, PCGF1, NR2C1, TTTY2, KHDC4, SP2, CSNK2A1, HLA-DOA, RMND5A, SMG7, NOP56, SERBP1, RFX5, YTHDC1, LY9, PRPF19, PTP4A2, GCGR, DDX27, POLD4, OFD1, NOAZFP, FGF4, CDK13, CLCN7, INE1, TULP3, PRKY, IL7, OGT, CTR9, TAF2, HLA-DRA, ATP11A, PFAS, PSMD9, NFATC3, ARHGAP35, DCP2, PPP2R5C, RPL37, U2AF1, PLIN3, HMGN2, GTF2I, MRPL3, PFDN6, URB1, IFT25, ABHD3, EDEM1, RIF1, MAD2L1, CD37, RPL4, GPLD1, BMS1, SPTLC2, ACYP1, IKBKG, ELAC2, CPSF4, HMGB2, RB1, LCAT, ITGA2B, IL13RA1, SELENOF, SP3, FANCE, NMI, BAZ1A, RIPOR2, EIF2B5, DNA2, UTP18, PFKFB3, CDK1, AMPD3, UPK1A, SASH3, INPP4A, NUP50, RRP1B, IGBP1, GTF2B, RNF114, APBA1, DAPK2, FAM76A, FBXL4, KLF12, STX2, UVRAG, TGDS, RPS25, SAP30, SHMT2, GPR37L1, GCFC2, RRP7A, TFDP2, DNAJC9, PLEK, CDC7, NBN, TBX6, KCTD7, H3C11, PELP1, PRMT2, LINC00342, ENOX2, HTR3A, PFKFB4, SNX2, NPM3, SIRPB1, GJA8, BLMH, RBBP6, SMARCD1, DLGAP2, VAV1, LRCH4, CLPX, NUP62, RALGAPB, CCHCR1, CCNA2, GTF2E1, TAP1, PTPN7, GJB5, ELAVL1, CD19, KHDRBS1, SNRPA, IGHV5-78, M6PR, FGF8, DLD, TBC1D5, PIK3CD, RANBP9, DDX21, RPS6, EIF4EBP2, CDC123, MYO1A, CDH8, IFT20, MTCP1, OSTF1, BID, TGFB1, RPIA, CELF1, ARIH2, POLA1, PROP1, IL2RG, SMC5, PFKFB2, LCP1, RPL14, OPCML, AGGF1, MBNL1, WAS, PIAS2, LRIT1, HTR7, CD99P1, RFC4, BTF3, SMC1A, CCT8, BTF3P11, GPR161, GOSR1, CENPI, FCHO1, SRSF1, EZH2, ABI1, CDKL1, IL10RB, PPP2R5E, RCC1, KYAT3, MATR3, CADM3-AS1, RPL23A, HNF1A, ADNP, UBAP2L, KCNA1, ZNF516, G3BP1, HNRNPF, CSNK1G2, PAPOLA, CAD, MTHFD2, BLM, NFATC2IP, RNF126, DARS1, SMARCD2, BAX, HTR1E, IRF2, SUZ12, AURKB, UGT2A1, SNRPB2, SLC25A16, MSH5, ALX1, LILRA3, ATP5MC2, PDAP1, IKBKB, LIAS, HNRNPR, SLC2A1, RAB30, PITPNA, CASP7, OAS1, ZNF157, SSBP1, SSB, IGLL1, SMCHD1, USP1, ASF1A, CAMK4, DPH2, ADAM19, ABCC10, ROCK1, BLNK, HMGB1P8, DUT, RNF44, UBE2E1, PARP2, PRPF31, HSPA9, SCNN1B, HEXIM2-AS1, TAB1, PABPC1, HK2, MRE11, TAOK3, GMFG, GRIK1, MYL1, YY1, LINC02172, ABL1, ARPC5, SET, LY75, TNFRSF17, ZNF337, THAP9-AS1, SFI1, CAPZA1, PSIP1, PTEN, DOLPP1, GPR65, CAP1, TMSB4Y, ZNF354A, ALOX5, DIMT1, TFF2, CDV3, TIAM1, KXD1, IPO9, PSD4, DNMT1, CD79B, PAFAH1B3, GRIP2, ST20, TELO2, IRAK1, NFX1, MTMR1, SCN2B, ZNF22, ZNF510, ECE2, CD38, DHX9, INPP5D, RALBP1, ERH, POLR3G, NPHP4, STAT5A, RAD54L, NSMAF, IKBKE, EED, NSL1, POU2AF1, METAP2, CCR2, FAS, TMPO, CA7, MTDH, RPA2, PCYT1A, SFT2D2, ATXN3, OBSCN, RFTN1, NR3C1, ARHGAP25, CLP1, ERC2-IT1, PRKDC, GTF2A1, SPAST, TGFBR1, CPT1A, RPL23, EXOG, NT5C2, H4C2, ILF2, INHBA, FASLG, IDH3B, IRF8, LBR, PTPN18, MAPK8, ATG12, RBBP4, PHIP, IFI16, POU5F1, ANGEL1, TGM5, GDI2, H2AZ2, TRIM32, ZBTB24, MS4A2, KIF20B, PSMA4, PAX4, MASP2, NPHP1, RSU1, HNRNPAB, SLC7A11, OR2H1, NUP214, CNBP, ITGB1BP1, RPL11, SP100, TAF11, TSPY2, KNTC1, DDX3X, MTA1, TNF, IKZF1, SLC25A46, TOP1, EIF3F, ARNT, KLRA1P, RAD21, MAT2A, POM121L14P, DLEU1, GSR, MR1, LAMC2, COPS3, CNOT1, SEMA4F, RSAD2, DPM1, NXPH2, RPL19, RBMX, DOCK2, PCLAF, CNIH1, CUL9, PMM2, SCAMP5, ABCE1, EIF2S3, PARP1, RAD9A, MTF1, TFAP4, ZNF253, ELF1, GARRE1, GEMIN2, STAG2, APOBEC1, CNTN6, PTOV1-AS2, BAZ2A, KCNMA1, PLCL2, RGS19, ZNF804A, NOS2, CASP5, LYN, RBM8A, ZC3HAV1, KCNE1, HNRNPA2B1, CNKSR2, ZNF33B, METAP1, PART1, TOE1, RPLP2, PHACTR1, BRME1, CD1A, MYF6, SRP72, ZNF345, CCL23, TOP2B, FMNL1, OGG1, ARHGEF1, SFPQ, TRAV9-2, MICAL1, HOXD10, ELK3, KIAA0930, GLE1, TGIF2, POLR2B, FBLN1, ELOVL5, CSK, KDM4A, CNPY3, BCAT1, AMIGO2, HTR4, NAE1, DKK3, NACA, RAN, HNF4G, RSRP1, MYC, SRSF11, VRK1, TTBK2, WIZ, RPL21, GIT2, KDM3B, SLC6A6, CD22, NR2C2, RPS15A, CHKB, RPA1, MRPL33, ACAP2, KPNA6, GTF3A, HMMR, MSL3, DCK, KLRC4, OSBPL3, FLT1, KRT83, CASP3, ALKBH1, RUVBL1, CD300C, FUS, AATF, NLRP3, NPIPB15, MVK, NGDN, CHAF1B, UBE2C, TFAM, GTSE1, SLC15A1, RBBP8, TBP, PPP6R1, SRSF6, SMC4, DHFR, HNRNPH1, CHAF1A, CHMP7, ZNF8, TRA2B, ITGA4, NOP2, TDG, SCAF11, PCBP1, TACR3, SMARCB1, RFC1, TIMELESS, PARP3, DRD1, CATSPERH, PRDX3, RAD51D, GP1BA, POP4, CASP2, EXOSC10, IL16, CDKN2C, IGKC, TECPR2, TLR6, CLTB, ZNF169, POU2F2, SAXO6, OARD1, LIF, CD3G, ALOX5AP, ZHX2, STX10, NASP, KRT32, SIM2, BTN3A1, RCN2, NOP16, IDO1, TCEA1, UBFD1, POM121, RPA3, CLASRP, MFAP3, BFSP1, POLR3C, NBEAL2, LSM6, TM9SF4, MAP3K1, CHST7, POLE, FAM120A, SIKE1, YAF2, SLC1A4, GNAO1, LTA4H, CEBPZ, XRCC2, TRIM22, USP4, ABCB7, GPSM3, PPP1CC, PIM2, MED6, ITGB7, RPS3A, HIPK3, MBD2, GLIPR1, PWP2, SYK, LAIR1, EIF5B, GNB3, MTERF1, PRMT3, YBX1, AHSA1, NDC80, RUNX1, DNAJC7, E2F4, TOPBP1, HCLS1, SERTAD2, DDX39B, SMN1, KLHL23, RGS10, PTPRC, RFC3, WNT11, LSM14A, ANP32A, ISG20L2, LARP7, ICE1, MYCBP, DIDO1, TLL1, PPIP5K2, RPL27, MAGEA9, ICAM3, ATF2, CHEK2, RECK, TSFM, ARHGAP4, CUL2, CNOT8, CEP68, ARFIP1, TOMM40, TRIM31, ONECUT1, RPS27A, SARNP, MS4A1, RPL17, ZNF780A, NONO, RPS23, DNAJC24, RPL34, CIAPIN1, PNN, CR1, YWHAB, STK38, KCNC4-DT, HTRA2, ATP5MJ, UNG, PIGB, AURKC, DIAPH1, RAB3GAP2, POT1, CUL5, SH2D1A, TFCP2, BCL6, UBA2, ZFYVE26, MCM5, IL27RA, GRK6, PDCD10, MARCHF3, UBE2G1, KIF21B, CENPA, APOBEC3C, FTSJ1, NOP14, GRAP, ZNF701, GSS, ICOSLG, UTP3, LMNB1, MICB, SMARCA5, NKTR, IL10RA, MAGOH, NSD2, SRSF9, ST3GAL2, TREX2, RBM3, SPAG11B, OXSR1, RNGTT, ADAR, SENP5, LINC03000, RBM6, HSPA8, DCAF7, FAM53B, UBE2S, IK, GHRH, HNRNPL, KRT20, PGAP2
These are: Genes constituting the ATM-PCC network of transcripts whose expression positively correlated (Pearson correlation coefficient, PCC >= 0.4) with that of ATM across a compendium of normal tissues. Source: Table 2S: ATM-PCCs.
Set name: PUJANA_ATM_PCC_NETWORK

1611 genes: EIF3B, RPS6, SRPK1, H4C13, NAA10, RASSF1, XRCC2, GSPT1, MSL3, KRT32, CDC25C, NUP205, NELFA, PSMD10, RFX4, CPT1A, ELAVL1, TMEM131L, SRP19, MVK, FMO4, RPL15, SYK, ZNF22, NSD2, HSPA9, H2AZ2, PCBP1, CAST, MBD2, HDGF, RFC4, ERH, ZNF157, XPOT, UBE2S, HNRNPM, CDK7, TSNAX, TOP1, RFTN1, HMGN3, TAF5L, ITGB3BP, PSMB1, RAD54L, ACTL6A, ITFG2, CCT6A, CDC45, SMPD4, KARS1, UBR5, LSM7, PRPF31, SHMT2, RPL22, GNAT1, SAFB, TAF5, FOXK2, MATR3, TBCE, CD19, MFAP1, ZNF318, COPS3, HTRA2, HS2ST1, NACA, MRPL19, SFPQ, PSMD7, DARS1, RPL18A, RAD17, RPL30, AIFM1, ATAD2B, STX2, FARSA, RPA2, R3HDM1, HMGB2, IRF4, CNBP, IRF8, GSR, PRPF4, GPR15, PAX3, TFRC, CD79B, ANKLE2, NDUFV2, TOP3B, NDC80, INHBA, ST6GALNAC4, CCNA2, ABO, TEX30, LAIR2, SLC20A1, MCM7, POLD3, RPP40, AURKC, LDHA, CHST7, SEMA3D, NUP42, KIF2C, FABP5, RMND5A, PDCD2, COL21A1, SET, DPH2, ANP32A, CD38, PSIP1, MRPL3, NFATC2IP, NOP16, FAS, EEF1E1, RPL9P7, KIF2A, POLE3, TTC39A, ZNF207, YY1, H2AZ1, B4GALNT1, TNFAIP8, UTP20, CCNF, ITPK1, PDK1, TLK2, RPL31, TCF3, NSUN6, CEBPG, DLST, CUL2, SF3A3, TMED5, PROP1, RPS6KB2, MFN1, SNX4, TRIP13, TNPO3, GCFC2, TCL1A, PRKDC, NOAZFP, MCM5, FAM120A, POU2AF1, ATR, TCERG1, GGCT, CLINT1, AFF2, IMPDH2, ASTN2, CCNG1, SREK1IP1, HSPD1, TBX5, BOLA2, HSF2, ADA, PABPC1, CYCS, PSMB4, RAE1, POT1, ADAM19, LIG3, RNASEH1, P2RY11, FXN, MAK16, ATP1B3, TOP2B, SLC1A4, SP2, ESPL1, NGDN, STIL, COPB1, PTPN22, MS4A2, HTR3A, TARBP1, SEC61B, LPXN, PELP1, CCT8, MED20, SUMO1, GTF2H1, KCNB1, YBX1, NUP93, BMS1, SRP72, VAV1, MRPS18B, COX11, PLCG1, UBTF, ADK, SPATA31A7, ARHGAP11A, KRT9, SMARCD2, API5, MTHFD2, CDH8, H2AX, PTOV1-AS2, URB2, EPB41, TNF, RPL36AL, NUTF2, CTCF, SLC25A5, SPTB, PPIL2, CDK11B, KRT31, NSA2, PIGF, HMGCR, PAFAH1B3, IFFO1, SLC7A1, INSIG1, SLC16A6, MTR, HDAC1, NR2C1, CCNE2, XRCC5, PSMA6, ZNF8, BFSP1, MKI67, RNF114, IFNA2, MYCBP, ATP5PO, PKMYT1, RBM3, IDO1, DDX11, TRAPPC2B, ZNF101, H3C11, SRSF1, HTR7, EIF3D, UVRAG, DDX10, AP3B1, YIPF4, ABRAXAS2, SRSF9, POLE, RPA1, PTP4A2, IFNAR1, YBX1P5, WDHD1, CADM3-AS1, AIM2, TRAV9-2, RASSF8, IGF1R, VRK1, CSF3, CREBZF, STK24, NBN, RBMX, HDAC2, CDKN2C, TCOF1, PLIN3, MAN1A2, GAPDHS, SEL1L3, HMMR, DPM1, COMP, ARIH2, PHB2, LIG1, PLCG2, EIF4A1, ARPC2, EIF1AX, MEA1, INVS, GLMN, POLR2D, QTGAL, CD1C, CD79A, HEXA, GIT2, HDAC3, ZNF134, SAXO6, HMGN2, BCL2L11, TIAL1, TARS1, NUS1P3, BOP1, RABGAP1L, DGUOK, KHDC4, KHDRBS1, OR7E12P, ORAI2, GARS1, NUDT21, CYP2C18, P2RY10, BUB3, NMT1, ITGA4, TBCA, TATDN2, PRPS1, ATXN10, CDT1, TSFM, ARNT, NME1, RBBP6, EIF2B5, SNRPA, NRL, PFKFB3, CETN3, NPAS1, DHX9, ZMPSTE24, GPR18, NSL1, BCAS2, TIPRL, PTPN7, PMAIP1, NDUFS6, POU4F1, ENOX2, RAP1B, ICE1, GDI2, PRPS2, GSS, ANP32E, UBFD1, PUM3, AFG3L2, INTS9, STMN1, LSM6, ABCF2, EIF4A3, RALY, PRPF19, WAS, HMGN4, CHRND, CENPF, DTYMK, DCP2, FAM76A, SRRT, PPP6C, RSAD2, GEMIN4, CHERP, PAX2, LIAS, ZNF266, GAPDH, GTF3C2, TBX6, PMPCA, SLC1A5, ALG8, ADNP2, BPI, PDAP1, CDV3, PCMT1, SMAD2, EYA4, ABCE1, MLLT10, RREB1, BLM, ZBTB35, TAF12, MICAL1, CKS2, GRIP2, LARS2, PLCB4, OXA1L, TP53, MED21, PMPCB, BFSP2, WEE1, EIF5AL1, TPX2, DOCK2, PIGC, SPC25, CPSF4, RPL21, RXYLT1, BCL7A, CD1A, MTDH, CDC20, WNT11, UCK2, STAT5A, NME7, PCLAF, MRPL58, EIF2S3, ZBTB24, RWDD3, THOP1, WDR77, ACKR2, MTERF1, KATNA1, MMP20, TBC1D1, PES1, HNRNPR, RFC3, EOLA2, UBE2M, TK1, ERCC6, RBL1, MRE11, ATXN3, RBBP5, RPS15A, HNF1A, BET1, IGF2BP3, ZBTB33, LARP7, CHUK, PAXIP1, DHX15, EP400, CCT7, BAX, RECK, USP13, RPS3A, ACLY, UQCRH, TBC1D31, ENO1, TOPBP1, EPM2A, SEPTIN6, DMAC2L, GALNT1, INTS10, NPIPB15, PSMB7, BTF3, SNRPF, ABCC1, RAD51AP1, RPL27A, NEMP1, RPS5, PSMA1, TGIF2, EPRS1, ELAC2, CLASRP, CDC7, PIBF1, IDH3B, SERBP1, KCNN3, EBNA1BP2, MDM2, DESI2, SYNCRIP, SAP30, CAPZA1, SLC7A5, UBE2G1, MTF2, TPR, MFNG, PRRC2C, GJB5, SPIB, RPS25, LAMTOR5, IKBKE, TM9SF4, MRPS27, GTF2E2, MIEF1, MTNR1B, PHOX2B, GTF2H3, ABCG2, CUL9, DDX21, CD47, ILF2, CDC16, BUB1B, GTF2E1, PGK1, MED24, TMPO, HNRNPUL1, HNRNPD, CRHR1, MFAP3, BZW1, CBFA2T3, U2AF1, RGS6, SH2B2, GABPB1, CEP43, SUMO2, XPC, PSMA5, RBM42, PPP6R1, RPS17, TYMS, POU5F1, MYOD1, CDKN3, AP1G1, IGLL1, EIF1AY, PIK3CG, CUL1, FANCC, PSMC3IP, PDS5B, SART3, ANKRD26, TTI1, FANCE, CKS1B, PDE12, SNRPD2, SIKE1, GTF3A, ETFA, P4HA1, PSME2, RTCA, GGH, EIF3E, DNAJC2, SLC15A1, SNRNP40, PWP1, POM121, TSR1, OPRL1, ZWINT, ELF1, SNRPD1, CDX2, TRIM28, CNOT3, PSMC4, CDK5R2, PTBP3, CYB5B, RAC2, RPL4, ADAM10, HNRNPK, GTF2B, IFRD2, CEP135, PVR, RPL19, NFYB, UBAP2L, YWHAB, POLB, CTAG2, FUT4, IFT20, MAGEA4, DDX39B, KCNA1, SSRP1, ATG12, MACROH2A1, ESR2, MAX, BRCA1, EEF2, RNF126, FBLN1, BLK, SIM1, LMNB1, EEF1A1, GPLD1, FNBP4, USP19, BRAP, IGHV5-51, UBE2L3, TIMM44, ATP11B, DLEU2, TNFRSF17, PCDHA12, TIMELESS, ASNS, PAK2, PITPNB, USP10, ITGA2B, PIAS2, ACAT2, SNRPE, PPEF2, CENPA, RRM1, ZNF345, ZBED4, NXT2, RNASEH2A, SNORA11F, UQCRC2, PIK3CB, EZH2, SMNDC1, NUP210, GIP, CCL23, PARP1, RAB30, PSMA4, NUP214, MAPKAPK5, FGF18, PFKFB2, SSR1, HNRNPAB, PTBP1, GCSH, SH2D1A, PARG, KIF14, CAD, IGHM, GRP, GTF2A2, SIT1, SF3B1, RNASEH2B, YAF2, SELENOF, TTTY2, CNTRL, ATP6V1H, ATP5PF, TBPL1, WDR43, TMSB4Y, ASF1A, SUCLG2, MCM2, ELOVL5, TCP1, HNRNPF, ZNF337, PDHB, IL4, PSMD9, CDC14A, DLGAP5, PCCB, PDCD10, NKRF, IPO7, ZC3H15, KIAA0930, PPM1G, PABPN1, COX17, CDC23, IPO5, MC2R, RPLP2, DBI, NHP2, IQCB1, LDHB, RANBP9, ZNF24, NCKAP1L, HAUS3, ARPC4, BNIP1, CD22, R3HCC1L, POLG, UPF2, CUL4A, RB1CC1, NPM1, BLMH, DNTTIP2, NUP188, FDPS, POLA2, PPIG, LY86, HSP90AA1, POP4, SENP3, GPR3, LSM3, TMEM183A, ATXN2L, MED6, MYB, PAICS, RPS19, VBP1, GTF2H4, LTA, BARD1, RRP7A, KCTD20, MMS19, FH, FAM216A, HNRNPA1, RPL36A, KYAT3, ERC2-IT1, ZNF701, CXCR4, AZIN1, HLTF, ZC3H4, SEM1, GART, DNASE1L1, POLR1C, RB1, KPNA6, NUP133, TRA2A, CAPRIN1, TIMM17A, POLR3F, STRN, KRT2, MTOR, PSMC6, GFOD3P, DDX52, LSM4, CCNH, POLR2G, DDX49, PSMA3, MAPK8, PEX5, BAZ1B, GNA13, CBX5, LTK, RHOH, TGDS, NEK2, ZNF273, CSNK2A2, FGF6, MBNL1, APOBEC1, ECD, ZNF195, ABI1, MASP2, ZCCHC14, GTF2F2, MAD2L1, WASHC5, HIRA, CD180, RCN2, TEC, G3BP1, PPP1R8, PTDSS1, MCCC2, PCDHB17P, PPIH, ATP5MJ, RUNX1, SRM, ARHGAP19, TXNL1, HCCS, SNRPB, EDRF1, WFDC8, KIF20B, NFATC3, RCC1, GOSR1, MTAP, IRAG2, CIITA, PPP2R1B, RPL11, IRF2, PIM2, CLNS1A, SEC23IP, CNOT9, NOC2L, RRM2, TNK1, LINC03219, SFI1, GRIK1, NUFIP1, PLAGL2, PABPC4, PLK1, SUPV3L1, PRPF40A, MICB, NCBP1, TKT, CD40, EXOSC7, ERAL1, PRMT1, HCRT, RBCK1, FTSJ1, SUZ12, RABGGTB, RPS27A, RPS23, PWP2, MED1, GTSE1, DGKE, PPP2R5E, CNOT1, SMARCB1, HLA-DOA, PART1, JRK, CCNE1, ORC2, SDHB, ZNF202, BMP7, CCNB2, PHTF2, MDM4, SLC16A1, TRIM31, FUBP1, PTMA, MGAT2, PFAS, TBX1, RAN, YWHAE, STOML2, NSUN5P1, H3P37, CENPC, MAGOH, SNW1, GALNT2, LIN7A, CRCP, ING3, EIF3I, PPP1R2, CCT3, CHEK1, AIMP1, AK2, SNRPG, EXO1, RCOR1, GRK6, EIF3F, PCYT1A, COPS5, COASY, TAF4, NASP, ME2, LSM2, SSBP2, UBE2I, TUBA1B, COX6C, SRSF3, DAXX, HPRT1, UBE3C, RFC2, IARS1, KYNU, CACNA1E, RPL35, RECQL4, HNRNPA2B1, OARD1, DLEU1, VDAC1, TMX1, OIP5, SMC3, MRPS31, AHSA1, EED, FADS1, CCNC, MBD4, PA2G4, TACR3, DDX18, HSPA4, RPL23, EXOSC10, EIF3K, RPL27, RABEP1, EIF4E2, TAF9, WRN, MSH5, RPL17, SRSF10, CCNB1, SMN1, CA7, NONO, PAX5, STK17B, SMARCD1, NRAS, VAMP7, RPL6, OR2F1, KYAT1, EFCAB11, POP5, RFC5, FBXW4P1, PLK4, SFT2D2, RIMS1, BTK, HSPE1, ANAPC10, RGS19, DDX46, GNL2, XRCC3, PTPN1, DKC1, U2AF2, RPL5, ATF2, EFNA3, BAZ1A, MPHOSPH10, KRAS, PPP1CC, TGFB1, SNRPD3, ALX3, ERCC3, RPL7, MNAT1, ARHGEF1, NCAPH, RIBC2, RALGAPB, PSMD3, PLXDC1, SF1, RBBP8, TRA2B, UBE2J1, PTPN2, DNMT1, ADSL, PKN1, CDC123, ASH2L, GYPE, NOLC1, EEF1B2, MAPRE1, PSMB2, CEBPZ, H4C3, SSB, NR1I2, TBP, PMS1, DNAJC7, KATNB1, AP3S1, BLNK, RPIA, NCAPD2, CD37, BRCA2, VDAC2, IKZF1, CHAF1B, IMPA1, CLP1, DDX39A, KPNB1, PFDN6, SAC3D1, AGPS, PTEN, MELK, ZNHIT3, PRIM1, RUVBL1, TOP2A, VAMP1, TRAF4, DDX19B, THAP9-AS1, OXSR1, FLT1, CIAPIN1, ACTR2, LRRC42, TREX2, AURKB, SMC4, NUP50, RPL24, CCT4, PMS2P3, COL19A1, ORC3, PRP4K, GNB3, ST3GAL2, TOMM40, ADAM20, SP100, TMEM243, CCNT2, RNGTT, GINS1, CD2AP, THAP12, TAF11, LAMC2, ZPR1, ADNP, MYL1, CNOT8, BTF3P11, C6orf62, ATP13A3, KIF23, TBL3, INE1, NME2, UBA2, ZNF43, HMGB3, TRIM14, SIGLEC7, ODC1, RPL12, GTF2A1, PHF20, WTAP, CASP3, SLBP, DDB2, PARP2, PARN, CSNK2A1, TUBGCP3, MTREX, TRIAP1, HTR2A, TDG, GNPAT, DLAT, AHCY, EDEM1, OSBPL3, CLPX, DHX16, E2F1, YME1L1, SPAG5, MTA1, CRLF3, SMARCC1, SLC7A6, POLR3D, FEN1, MYO1A, POLR3C, FBL, FANCI, GLRA3, CBFB, IRAK1, IMP4, ECE2, DNAJC24, HMGA1, NPHP1, ZZZ3, CDC6, CSTF3, NBR2, RPS7, EXOG, TFAP4, TRIM27, ISG20L2, BRAF, TAF4B, SQLE, PGAP2, SMC5, KNTC1, PTTG2, CSE1L, GLIPR1, PSMC2, USP1, BUD31, MR1, LSM14A, SCFD1, CKAP5, SLC16A5, KHDRBS2, MARS1, CARM1, MDN1, DEK, ILF3, UNG, VHL, TOE1, MLANA, LSM1, ALKBH1, PPIA, ADSS2, LINC02172, DCAF7, ATIC, TRAP1, ARCN1, MAT2A, GSTT4, ATF4, WAPL, TAOK2, PAX4, UFD1, HNRNPL, PIK3CD, NDUFS1, SLC6A6, KIFC1, NNT, HMGXB4, IFT25, POLR2B, RFX5, CBX3, SMC2, WARS1, ZNF250, TTF2, UBE2D2, CDK2, IGHV5-78, CHAF1A, RRS1, PSMA2, RIF1, RPS6KB1, SRRM1, GRAMD4, VENTX, AFDN-DT, NUDT1, PCNA, CYP51A1, HSPA8, MRPL33, BCAT1, GPN1, PLEK, DBF4, BORCS8-MEF2B, KPNA2, GTPBP1, NECTIN1, TCF20, CALR, IGBP1, SLC25A46, PSME4, RAD1, CCL3, ORC1, RASA3, MYBL2, KHSRP, HINT1, CCT2, NOP2, IL12RB1, KCNA6, POLA1, IFI16, FOXM1, RSC1A1, TIMM8A, ATM, ENSA, BNIP2, HSPH1, COX7A2L, ZNF804A, CDC27, SNRNP200, LCP1, METTL13, SRSF8, ERI2, RAD51C, COX5A, MAPK11, AURKA, UBE2C, NAP1L1, RGS10, IL2RG, ACYP1, NXPH2, CDK13, OAS2, IFNAR2, ACTR3, ANAPC5, ATP5F1A, NOS2, KLHL18, SMARCA5, MCM4, SNAPC5, ETF1, HDDC2, CENPS, GMPS, METAP1, DCK, ADAM22, ARPC3, STARD7, RNFT2, SUB1, PRMT3, OGG1, EFNB1, NAE1, POLR2J, POU6F1, EPHA5, ANP32B, PPP3CC, MCM6, INPP5E, JCHAIN, TPP2, MRPL12, RBM34, RAB28, DUSP11, METAP2, SEC61G, RPS20, UBE2N, NSMAF, LARP4, PYCR1, XRCC6, IDI1, MTX2, RAD21, NUP62, GRB2, SNRPB2, THOC2, FGF8, PSMG1, PRKRA, GRM1, XCL1, P2RX3, TELO2, CDC25A, BYSL, LYPLA1, UTP3, POLR2H, ADAM17, LPAR4, EIF4H, ATP6V0A2, ABCB7, REL, PDE1C, RGS13, ACVR2B, ARC, GALNS, TTK, SRSF11, SWAP70, MAZ, TFDP2, KXD1, HNRNPH1, SRSF2, ALOX12, CYP1A1, EXOSC8, CSNK1G2, COX7B, GPD2, CASP2, PSMD14, ACOT13, MAP3K4, FRG1, JARID2, TARDBP, NAT1, ZNF184, YARS1, TOR1A, NDUFB3, HMGB1P8, RPA3, NUP160, BAG1, MSH6, RPS24, NOP14, DDX19A, HNRNPU, ATP5PB, MRPL23, POLR3G, CHEK2, MIF, SNRPC, CCT5, RRP1B, MAGEA9, NCK1, SLC14A2, CEP68, SLC10A2, NFX1, LBR, FDFT1, CDK1, PPM1D, KIF11, UCHL3, TXN, CENPE, PMM2, ANXA13, KRT20, SNRPA1, IMMT, PDE6A, CHD4, TFDP1, RSL1D1, DDX27, RPL37, SPAG11B, PUDP, TFAM, TGM5, MYC, B3GALT5, RNPS1, CNIH1, NUP153, ST20, TOMM34, E2F5, E2F4, C1D, HRK, EEF1G, COL10A1, PDS5A, TXNL4A, SF3B4, NPM3, GPR37L1, CORO1A, MS4A1, FCHO1, RRP9, EIF5, MPHOSPH9, RECQL, PDHA1, ARFGEF2, CTPS1, DHFR, IARS2, GEMIN2, NUP88, MAP4K1, NUCLEOLIN, PRPSAP2, DLD, LSM5, LINC00588, USP34, CREG1, KLRC4, RAB3GAP2, KIF21B, XPO1, PNN, DIAPH1, RELB, RNF2, CEP57, MPHOSPH6, PNO1, LMNB2, PIGB, DNAJC9, RPL23A, SSBP1, CENPI, DUT, HK2, M6PR, KMT2C, STAG2, RBBP4, SIM2, RARS1, TRAPPC6A, PRDX3, TROAP, NCBP2, BTAF1, FUS, ARHGDIB, PTGES3, UCP2, HMGN1, IRF5, DOLPP1, SMC1A, MSH2, MAGEA1, E2F3, AOC2, ORC5, RPL14, ERICH1, CASP7, PAFAH1B2, UTP18, DNA2, PPP2R5C, RANBP1, GP1BA, EIF5B, RAD51, EIF4B, MCM3, ZC3HAV1, EIF2S1, CD96, RBBP7, UBE2K, HOXD10, PRDX1, TRIM24, MTIF2, BCL7B, SMARCA4, ATP5MF, TMEM123, MLN, NOX1, PFDN4, HPS1, AIMP2, SHH, PSMB8, PARP3, ITPKC, SLC6A7, EIF3M, DIDO1, HAT1, VARS1, ERP29, TMEM106C, DIMT1, PCGF1, AATF, ZKSCAN4, XPNPEP1, MEN1, RNF6, CTR9, PNMT, RUVBL2, UBE2E1, CDK4, POLE2, NUP155, APEX1, SNAPC1, SREK1, GFI1, NOP56, MOB1A, GLE1, CCND3, EIF3H, PTTG1, EIF2S2, SRP9, TCEA1, ALDH5A1, BUB1, C1QBP, LARP4B, TAF2, CEP162, SMG7, CD27, SLC19A1, DR1
These are: Genes constituting the BRCA1-PCC network of transcripts whose expression positively correlated (Pearson correlation coefficient, PCC >= 0.4) with that of BRCA1 across a compendium of normal tissues. Source: Table 2S: BRCA1-PCCs.
Set name: PUJANA_BRCA1_PCC_NETWORK

Publication: Pujana MA et al., PMID 17922014
Datasets: GSE6534
Abstract: Many cancer-associated genes remain to be identified to clarify the underlying molecular mechanisms of cancer susceptibility and progression. Better understanding is also required of how mutations in cancer genes affect their products in the context of complex cellular networks. Here we have used a network modeling strategy to identify genes potentially associated with higher risk of breast cancer. Starting with four known genes encoding tumor suppressors of breast cancer, we combined gene expression profiling with functional genomic and proteomic (or 'omic') data from various species to generate a network containing 118 genes linked by 866 potential functional associations. This network shows higher connectivity than expected by chance, suggesting that its components function in biologically related pathways. One of the components of the network is HMMR, encoding a centrosome subunit, for which we demonstrate previously unknown functional associations with the breast cancer-associated gene BRCA1. Two case-control studies of incident breast cancer indicate that the HMMR locus is associated with higher risk of breast cancer in humans. Our network modeling strategy should be useful for the discovery of additional cancer-associated genes.
